Pili Torti, Developmental Delay, Neurological Abnormalities
Homo sapiens, Rat Genome Database disease ontology annotations

Identifier: DOID:9001704
Synonyms: abnormal hair, joint laxity, and developmental delay; HEPHL1-RELATED CONDITION; pili torti and developmental delay; PILI TORTI-DEVELOPMENTAL DELAY-NEUROLOGICAL ABNORMALITIES SYNDROME
Parent terms: is a Pili Torti; is a Growth Disorders
Evidence codes: IAGP association of genotype and phenotype

Genes annotated directly (1):
- HEPHL1 (hephaestin like 1): IAGP from ClinVar; IAGP from OMIM; IAGP from ClinVar PMID:25741868
